Relations of Homo sapiens PLD4 in curated interaction databases, through Pathway Commons

PLD4 interacts with ABHD12 (BioGRID) [PMID 35007762]; ARSA (BioGRID) [PMID 35007762]; ATP5PO (BioGRID) [PMID 35007762]; ATP6AP1 (BioGRID) [PMID 35007762]; B3GAT3 (BioGRID) [PMID 35007762]; B4GALT1 (BioGRID) [PMID 35007762]; B4GAT1 (BioGRID) [PMID 35007762]; BCAR1 (BioGRID) [PMID 33001583]; CD109 (BioGRID) [PMID 35007762]; CHID1 (BioGRID) [PMID 35007762]; CHPF (BioGRID) [PMID 35007762]; CHPF2 (BioGRID) [PMID 35007762]; COL14A1 (BioGRID) [PMID 35007762]; DNAJC3 (BioGRID) [PMID 35007762]; EIF4A2 (BioGRID) [PMID 35007762]; EMC1 (BioGRID) [PMID 35007762]; ENTPD6 (BioGRID) [PMID 35007762]; ERAP1 (BioGRID) [PMID 35007762]; ERLEC1 (BioGRID) [PMID 35007762]; ERMP1 (BioGRID) [PMID 35007762]; ERP29 (BioGRID) [PMID 35007762]; FAM3A (BioGRID) [PMID 35007762]; FKBP10 (BioGRID) [PMID 35007762]; GANAB (BioGRID) [PMID 35007762]; GBA1 (BioGRID) [PMID 35007762].
PLD4 interacts with GNAI3 (BioGRID) [PMID 35007762]; H2AC12 (BioGRID) [PMID 35007762]; HACD3 (BioGRID) [PMID 35007762]; HM13 (BioGRID) [PMID 35007762]; HSP90B1 (BioGRID) [PMID 35007762]; HSP90B2P (BioGRID) [PMID 35007762]; HSPA13 (BioGRID) [PMID 35007762]; HSPA5 (BioGRID) [PMID 35007762]; HYOU1 (BioGRID) [PMID 35007762]; ITGAV (BioGRID) [PMID 35007762]; ITGB1 (BioGRID) [PMID 35007762]; ITM2C (BioGRID) [PMID 35007762]; MAGT1 (BioGRID) [PMID 35007762]; MLEC (BioGRID) [PMID 35007762]; MOGS (BioGRID) [PMID 35007762]; NCLN (BioGRID) [PMID 35007762]; NCSTN (BioGRID) [PMID 35007762]; NOMO3 (BioGRID) [PMID 35007762]; NUP210 (BioGRID) [PMID 35007762]; OS9 (BioGRID) [PMID 35007762]; P4HB (BioGRID) [PMID 35007762]; PDIA3 (BioGRID) [PMID 35007762]; PDIA4 (BioGRID) [PMID 35007762]; PDIA6 (BioGRID) [PMID 35007762]; PIGK (BioGRID) [PMID 35007762].
PLD4 interacts with PIGS (BioGRID) [PMID 35007762]; PLD3 (BioGRID) [PMID 35007762]; PPIB (BioGRID) [PMID 35007762]; PRDX4 (BioGRID) [PMID 35007762]; PTK7 (BioGRID) [PMID 35007762]; QSOX2 (BioGRID) [PMID 35007762]; RAB14 (BioGRID) [PMID 35007762]; RPN2 (BioGRID) [PMID 35007762]; SBSN (BioGRID) [PMID 35007762]; SDF2 (BioGRID) [PMID 35007762]; SDF2L1 (BioGRID) [PMID 35007762]; SEC22B (BioGRID) [PMID 35007762]; SELENOF (BioGRID) [PMID 35007762]; SELENON (BioGRID) [PMID 35007762]; SERPINH1 (BioGRID) [PMID 35007762]; SLC3A2 (BioGRID) [PMID 35007762]; SLC7A5 (BioGRID) [PMID 35007762]; STT3A (BioGRID) [PMID 35007762]; STT3B (BioGRID) [PMID 35007762]; SUMF2 (BioGRID) [PMID 35007762]; TFRC (BioGRID) [PMID 35007762]; TM9SF1 (BioGRID) [PMID 35007762]; TM9SF2 (BioGRID) [PMID 35007762]; TM9SF3 (BioGRID) [PMID 35007762]; TMED1 (BioGRID) [PMID 35007762].
PLD4 interacts with TMTC3 (BioGRID) [PMID 35007762]; TMX3 (BioGRID) [PMID 35007762]; UGGT1 (BioGRID) [PMID 35007762]; XXYLT1 (BioGRID) [PMID 35007762].